Phenotype: Chronic leukemia
Species: Homo sapiens
Database: Human Phenotype Ontology gene annotations
Description: A slowly progressing leukemia characterized by a clonal (malignant) proliferation of maturing and mature myeloid cells or mature lymphocytes. When the clonal cellular population is composed of myeloid cells, the process is called chronic myelogenous leukemia. When the clonal cellular population is composed of lymphocytes, it is classified as chronic lymphocytic leukemia, hairy cell leukemia, or T-cell large granular lymphocyte leukemia.
Identifier: HP:0005558
Synonyms: Chronic leukaemia
Parent terms: is a Leukemia
Child terms with annotated genes: Chronic myelogenous leukemia (5); Chronic lymphatic leukemia (16)

Genes with this phenotype in their diseases (1):
- WAS (WASP actin nucleation promoting factor): Wiskott-Aldrich syndrome (ORPHA:906, occasional)

Further genes annotated to more specific terms (21):
- RNASEH2C (ribonuclease H2 subunit C)
- JAK2 (Janus kinase 2)
- THPO (thrombopoietin)
- ASXL1 (ASXL transcriptional regulator 1)
- BCR (BCR activator of RhoGEF and GTPase)
- RNASEH2A (ribonuclease H2 subunit A)
- LSM11 (LSM11, U7 small nuclear RNA associated)
- SRSF2 (serine and arginine rich splicing factor 2)
- IFIH1 (interferon induced with helicase C domain 1)
- PTPN6 (protein tyrosine phosphatase non-receptor type 6)
- MEFV (MEFV innate immunity regulator, pyrin)
- PIK3R1 (phosphoinositide-3-kinase regulatory subunit 1)
- TREX1 (three prime repair exonuclease 1)
- ADAR (adenosine deaminase RNA specific)
- ABL1 (ABL proto-oncogene 1, non-receptor tyrosine kinase)
- SAMHD1 (SAM and HD domain containing deoxynucleoside triphosphate triphosphohydrolase 1)
- RNU7-1 (RNA, U7 small nuclear 1)
- KIT (KIT proto-oncogene, receptor tyrosine kinase)
- RNASEH2B (ribonuclease H2 subunit B)
- TET2 (tet methylcytosine dioxygenase 2)
- MPL (MPL proto-oncogene, thrombopoietin receptor)
